Gene set: cullin-RING ubiquitin ligase complex (GO:0031461)
Species: Danio rerio
Database: FishEnrichr library GO Cellular Component 2018
Set type: genes annotated to a Gene Ontology cellular component

Genes (86):
- pef1 (penta-EF-hand domain containing 1)
- spsb4a (splA/ryanodine receptor domain and SOCS box containing 4a)
- si:ch1073-228j22
- si:ch1073-228b5
- enc3 (ectodermal-neural cortex 3)
- dcaf15 (DDB1 and CUL4 associated factor 15)
- fbh1 (F-box DNA helicase 1)
- cul5a (cullin 5a)
- dcaf12 (DDB1 and CUL4 associated factor 12)
- cks1b (CDC28 protein kinase regulatory subunit 1B)
- anapc2 (anaphase promoting complex subunit 2)
- zswim5 (zinc finger, SWIM-type containing 5)
- amn1 (antagonist of mitotic exit network 1 homolog (S. cerevisiae))
- fbxl8 (F-box and leucine rich repeat protein 8)
- spoplb (speckle type BTB/POZ protein like b)
- rnf7 (ring finger protein 7)
- anapc10 (anaphase promoting complex subunit 10)
- anapc5 (anaphase promoting complex subunit 5)
- si:dkey-192l18
- cks2 (CDC28 protein kinase regulatory subunit 2)
- cul1a (cullin 1a)
- fbxl4 (F-box and leucine rich repeat protein 4)
- si:ch1073-82l19
- si:ch211-214j8
- enc1 (ectodermal-neural cortex 1)
- fbxl20 (F-box and leucine rich repeat protein 20)
- kctd17 (potassium channel tetramerization domain containing 17)
- kctd2 (potassium channel tetramerization domain containing 2)
- anapc15 (anaphase promoting complex subunit 15)
- kctd5a (potassium channel tetramerization domain containing 5a)
- fbxl9 (F-box and leucine rich repeat protein 9)
- cul1b (cullin 1b)
- cul4b (cullin 4B)
- fbxw5 (F-box and WD repeat domain containing 5)
- zswim8 (zinc finger, SWIM-type containing 8)
- fbxl14b (F-box and leucine rich repeat protein 14b)
- anapc11 (APC11 anaphase promoting complex subunit 11 homolog (yeast))
- fbxl17 (F-box and leucine rich repeat protein 17)
- fbxl3l (F-box and leucine-rich repeat protein 3, like)
- fbxl2 (F-box and leucine rich repeat protein 2)
- fbxl5 (F-box and leucine rich repeat protein 5)
- cul5b (cullin 5b)
- klhl3 (kelch like family member 3)
- fbxl7 (F-box and leucine rich repeat protein 7)
- klhl21 (kelch like family member 21)
- fbxl3b (F-box and leucine rich repeat protein 3b)
- anapc1 (anaphase promoting complex subunit 1)
- dcaf17 (ddb1 and cul4 associated factor 17)
- zer1 (zyg-11 related, cell cycle regulator)
- anapc4 (anaphase promoting complex subunit 4)
- dcaf10 (DDB1 and CUL4 associated factor 10)
- spsb3b (splA/ryanodine receptor domain and SOCS box containing 3b)
- fbxl16 (F-box and leucine rich repeat protein 16)
- cul2 (cullin 2)
- fbxl3a (F-box and leucine rich repeat protein 3a)
- spop (speckle type BTB/POZ protein)
- fbxw4 (F-box and WD repeat domain containing 4)
- zyg11 (zyg-11 family member, cell cycle regulator)
- ddb1 (damage specific DNA binding protein 1)
- klhl12 (kelch like family member 12)
- fbxo9 (F-box protein 9)
- spopla (speckle type BTB/POZ protein like a)
- spsb3a (splA/ryanodine receptor domain and SOCS box containing 3a)
- fbxl15 (F-box and leucine rich repeat protein 15)
- cdc26 (cell division cycle 26 homolog)
- ccnf (cyclin F)
- ube2s (ubiquitin-conjugating enzyme E2S)
- cul3b (cullin 3b)
- fbxo45 (F-box protein 45)
- fbxl14a (F-box and leucine rich repeat protein 14a)
- dcaf11 (ddb1 and cul4 associated factor 11)
- spsb4b (splA/ryanodine receptor domain and SOCS box containing 4b)
- cul4a (cullin 4A)
- rbx1 (ring-box 1, E3 ubiquitin protein ligase)
- plrg1 (pleiotropic regulator 1)
- klhl40a (kelch like family member 40a)
- kbtbd8 (kelch repeat and BTB domain containing 8)
- fbxo31 (F-box protein 31)
- klhl40b (kelch like family member 40b)
- skp2 (S-phase kinase-associated protein 2, E3 ubiquitin protein ligase)
- arih1 (ariadne ubiquitin-conjugating enzyme E2 binding protein homolog 1 (Drosophila))
- si:dkey-23n7
- fbxl22 (F-box and leucine rich repeat protein 22)
- fbxl18 (F-box and leucine rich repeat protein 18)
- dcaf13 (ddb1 and cul4 associated factor 13)
- spsb1 (splA/ryanodine receptor domain and SOCS box containing 1)
